Organism: Candida tropicalis MYA-3404
Source: Gene Ontology annotations
Aspect: biological process
Evidence codes: IEA electronic annotation

Genes annotated directly: acts upstream of or within, IEA (4):
CTRG_02870, CTRG_02328, AMO1, AMO2

Further genes annotated to more specific terms (4):
SPE1, SPE2, TRP1, TRP2

GO term: amine metabolic process
The chemical reactions and pathways involving any organic compound that is weakly basic in character and contains an amino or a substituted amino group. Amines are called primary, secondary, or tertiary according to whether one, two, or three carbon atoms are attached to the nitrogen atom.
Identifier: GO:0009308
Synonyms: amine metabolism; cellular amine metabolic process
Parent terms: is a metabolic process
Child terms with annotated genes: biogenic amine metabolic process (4); amine biosynthetic process (4)
